Organism: Escherichia coli K-12
Source: Gene Ontology annotations
Aspect: biological process
Evidence codes: IEA electronic annotation; IMP mutant phenotype

Genes annotated directly (4):
- yagE (2-dehydro-3-deoxygluconate aldolase): acts upstream of or within, IMP PMID:23233208 | involved in, IEA
- yagF (D-xylonate dehydratase): acts upstream of or within, IMP PMID:21917451 | involved in, IEA
- yjhG (D-xylonate dehydratase): acts upstream of or within, IMP PMID:21917451 | involved in, IEA
- yjhH (putative 2-dehydro-3-deoxy-D-pentonate aldolase): acts upstream of or within, IMP PMID:23233208 | involved in, IEA

Further genes annotated to more specific terms (9):
dgoA, dgoD, dgoK, dgoT, idnD, idnK, idnO, idnT, lgoD

GO term: aldonic acid catabolic process
The chemical reactions and pathways resulting in the breakdown of aldonic acid, a monocarboxylic acid with a chain of three or more carbon atoms, derived from an aldose by oxidation of the aldehydic group.
Identifier: GO:0046176
Synonyms: aldonic acid breakdown; aldonic acid catabolism; aldonic acid degradation
Parent terms: is a monocarboxylic acid catabolic process
Child terms with annotated genes: D-galactonate catabolic process (4); L-galactonate catabolic process (1); L-idonate catabolic process (4)
